Organism: Danio rerio
Source: FishEnrichr library GO Molecular Function 2018
Set type: genes annotated to a Gene Ontology molecular function

Genes (17):
- gabrg1 (gamma-aminobutyric acid type A receptor subunit gamma1)
- glra1 (glycine receptor, alpha 1)
- glra4b (glycine receptor, alpha 4b)
- gabra2a (gamma-aminobutyric acid type A receptor subunit alpha2a)
- gabra6a (gamma-aminobutyric acid type A receptor subunit alpha6a)
- gabra6b (gamma-aminobutyric acid type A receptor subunit alpha6b)
- gabra1 (gamma-aminobutyric acid type A receptor subunit alpha1)
- glrba (glycine receptor, beta a)
- gabra3 (gamma-aminobutyric acid type A receptor subunit alpha3)
- glra3 (glycine receptor, alpha 3)
- glra4a (glycine receptor, alpha 4a)
- gabrg2 (gamma-aminobutyric acid type A receptor subunit gamma2)
- glra2 (glycine receptor, alpha 2)
- gabra5 (gamma-aminobutyric acid type A receptor subunit alpha5)
- glrbb (glycine receptor, beta b)
- cftr (CF transmembrane conductance regulator)
- gabra4 (gamma-aminobutyric acid type A receptor subunit alpha4)

Gene set: ligand-gated anion channel activity (GO:0099095)
